Organism: Homo sapiens
Source: Enrichr library PFOCR Pathways 2023
Set type: genes read from a pathway figure of a published paper
Resource: https://pfocr.wikipathways.org/

Genes (9):
BAD, BAX, CASP9, EGFR, ERBB2, FHIT, JAK3, POLK, RASSF1

Gene list: PMC6873406 F9
Study: PMC6873406
